# MP_INTESTINAL_EDEMA

Organism: Mus musculus
Source: MSigDB 2026.2.Mm, Mammalian Phenotype Ontology

an accumulation of an excessive amount of serous fluid in the intestine or intestinal cells

Members (12):
- Ace2 (angiotensin converting enzyme 2)
- Clec1b (C-type lectin domain family 1, member b)
- Plvap (plasmalemma vesicle associated protein)
- Calcrl (calcitonin receptor-like)
- Cyrib (CYFIP related Rac1 interactor B)
- Bcr (BCR activator of RhoGEF and GTPase)
- Tie1 (tyrosine kinase with immunoglobulin-like and EGF-like domains 1)
- Ptgs2 (prostaglandin-endoperoxide synthase 2)
- Epcam (epithelial cell adhesion molecule)
- Pdpn (podoplanin)
- Nlrp6 (NLR family, pyrin domain containing 6)
- Raph1 (Ras association (RalGDS/AF-6) and pleckstrin homology domains 1)

Exact source: MP:0003288
